protein/peptide distribution: abnormal (CK-666)
Saccharomyces cerevisiae S288C, Saccharomyces Genome Database phenotype annotations

Parent terms: is a protein/peptide distribution: abnormal

Genes whose perturbation gives this phenotype (1):
- BSP1 (Bsp1p): null, classical genetics, peak intensity of Cap1p at the cytokinetic ring is reduced relative to wt in cells treated with CK66 PMID:38088874; reduction of function, classical genetics, peak intensity of Cap1p at the cytokinetic ring is reduced relative to wt in cells treated with CK66 PMID:38088874
